Organism: Candidozyma auris
Source: Gene Ontology annotations
Aspect: biological process
Evidence codes: IEA electronic annotation

Genes annotated directly (1):
- B9J08_002987: acts upstream of or within, IEA

GO term: actin filament severing
The process in which an actin filament is broken down into smaller filaments.
Identifier: GO:0051014
Synonyms: F-actin severing
Parent terms: is a actin filament-based process
